Organism: Mus musculus
Source: miEAA, miRTarBase mature

microRNAs (15):
mmu-miR-1187, mmu-miR-1191a, mmu-miR-1198-5p, mmu-miR-194-5p, mmu-miR-201-5p, mmu-miR-3087-3p, mmu-miR-466a-5p, mmu-miR-466d-5p, mmu-miR-466e-5p, mmu-miR-466i-5p, mmu-miR-466k, mmu-miR-466l-5p, mmu-miR-466p-5p, mmu-miR-511-3p, mmu-miR-802-5p

microRNA set: Ccdc85a
